Organism: Homo sapiens
Source: Alliance of Genome Resources disease annotations
Evidence codes: IAGP association of genotype and phenotype

Associated genes (1):
- SCN5A (sodium voltage-gated channel alpha subunit 5): implicated, IAGP

Disease: dilated cardiomyopathy 1E
A dilated cardiomyopathy that has material basis in mutation in the SCN5A gene on chromosome 3p22.2.
Identifier: DOID:0110433
Synonyms: cardiomyopathy, dilated, with conduction disorder and arrhythmia; CDCD2; CMD1E; dilated cardiomyopathy with conduction defect 2
Parent terms: is a autosomal dominant disease; is a dilated cardiomyopathy
